Gene set: Recent restlessness 20516
Species: Homo sapiens
Database: Enrichr library UK Biobank GWAS v1
Set type: genes mapped to variants associated with a trait
Resource: https://www.ukbiobank.ac.uk/tag/gwas/

Genes (10):
- KLF12 (KLF transcription factor 12)
- FIGLA (folliculogenesis specific bHLH transcription factor)
- ST8SIA1 (ST8 alpha-N-acetyl-neuraminide alpha-2,8-sialyltransferase 1)
- ADGRL2 (adhesion G protein-coupled receptor L2)
- CNTN6 (contactin 6)
- RARA (retinoic acid receptor alpha)
- NRXN2 (neurexin 2)
- FMN1 (formin 1)
- BDNF (brain derived neurotrophic factor)
- ASCL4 (achaete-scute family bHLH transcription factor 4)
